TG(24:1(15Z)/22:5(7Z,10Z,13Z,16Z,19Z)/20:4(5Z,8Z,11Z,14Z))
Homo sapiens, Harmonizome dataset HMDB Metabolites of Enzymes

Link: http://www.hmdb.ca/metabolites/HMDB52354
Set type: metabolite
Association: protein-metabolite associations by manual literature curation
Measurement: association by literature curation

Genes (34):
- APOA1 (apolipoprotein A1)
- APOA4 (apolipoprotein A4)
- APOA5 (apolipoprotein A5)
- APOB (apolipoprotein B)
- APOC3 (apolipoprotein C3)
- APOE (apolipoprotein E)
- CD36 (CD36 molecule (CD36 blood group))
- CEL (carboxyl ester lipase)
- CES1 (carboxylesterase 1)
- CETP (cholesteryl ester transfer protein)
- CPT1A (carnitine palmitoyltransferase 1A)
- CPT1B (carnitine palmitoyltransferase 1B)
- CPT2 (carnitine palmitoyltransferase 2)
- DGAT1 (diacylglycerol O-acyltransferase 1)
- DGAT2 (diacylglycerol O-acyltransferase 2)
- LIPA (lipase A, lysosomal acid type)
- LIPC (lipase C, hepatic type)
- LIPE (lipase E, hormone sensitive type)
- LIPF (lipase F, gastric type)
- LIPG (lipase G, endothelial type)
- LPL (lipoprotein lipase)
- MGLL (monoglyceride lipase)
- MOGAT1 (monoacylglycerol O-acyltransferase 1)
- MOGAT2 (monoacylglycerol O-acyltransferase 2)
- MOGAT3 (monoacylglycerol O-acyltransferase 3)
- MTTP (microsomal triglyceride transfer protein)
- P4HB (prolyl 4-hydroxylase subunit beta)
- PLB1 (phospholipase B1)
- PNLIP (pancreatic lipase)
- PNLIPRP1 (pancreatic lipase related protein 1)
- PNLIPRP2 (pancreatic lipase related protein 2 (gene/pseudogene))
- PNPLA3 (patatin like domain 3, 1-acylglycerol-3-phosphate O-acyltransferase)
- PNPLA4 (patatin like domain 4, phospholipase and triacylglycerol lipase)
- SLC27A1 (solute carrier family 27 member 1)
